WORTMANNIN
Homo sapiens, Harmonizome dataset DGIdb Drug Targets 2026

A delta-lactone that has formula C23H24O8. (Chemical Entities of Biological Interest Ontology, CHEBI_52289)

Link: https://dgidb.org/results?searchType=drug&searchTerms=WORTMANNIN
Set type: drug
Association: protein-drug associations by data aggregation and curation
Measurement: association by data aggregation

Genes (36):
- EIF2B1 (eukaryotic translation initiation factor 2B subunit alpha)
- PLK2 (polo like kinase 2)
- PI4KA (phosphatidylinositol 4-kinase alpha)
- GADD45A (growth arrest and DNA damage inducible alpha)
- SLC1A1 (solute carrier family 1 member 1)
- PI4KB (phosphatidylinositol 4-kinase beta)
- PRKAB1 (protein kinase AMP-activated non-catalytic subunit beta 1)
- PLK3 (polo like kinase 3)
- MYO9B (myosin IXB)
- F2R (coagulation factor II thrombin receptor)
- SPP1 (secreted phosphoprotein 1)
- HGF (hepatocyte growth factor)
- SLC2A4 (solute carrier family 2 member 4)
- TAC1 (tachykinin precursor 1)
- PRKDC (protein kinase, DNA-activated, catalytic subunit)
- CTLA4 (cytotoxic T-lymphocyte associated protein 4)
- NRG1 (neuregulin 1)
- HSPA4 (heat shock protein family A (Hsp70) member 4)
- MAPK10 (mitogen-activated protein kinase 10)
- NTRK1 (neurotrophic receptor tyrosine kinase 1)
- TRPV1 (transient receptor potential cation channel subfamily V member 1)
- AKT1 (AKT serine/threonine kinase 1)
- PLK1 (polo like kinase 1)
- THRB (thyroid hormone receptor beta)
- PIK3CD (phosphatidylinositol-4,5-bisphosphate 3-kinase catalytic subunit delta)
- PIK3CB (phosphatidylinositol-4,5-bisphosphate 3-kinase catalytic subunit beta)
- HSP90AA1 (heat shock protein 90 alpha family class A member 1)
- RECQL (RecQ like helicase)
- MTOR (mechanistic target of rapamycin kinase)
- PIK3CG (phosphatidylinositol-4,5-bisphosphate 3-kinase catalytic subunit gamma)
- POLI (DNA polymerase iota)
- PIK3CA (phosphatidylinositol-4,5-bisphosphate 3-kinase catalytic subunit alpha)
- MAPT (microtubule associated protein tau)
- VDR (vitamin D receptor)
- NFE2L2 (NFE2 like bZIP transcription factor 2)
- EHMT2 (euchromatic histone lysine methyltransferase 2)
